GO term: carnitine transmembrane transporter activity
Species: Aspergillus nidulans FGSC A4
Database: Gene Ontology annotations
Description: Enables the transfer of carnitine across a membrane. Carnitine is a compound that participates in the transfer of acyl groups across the inner mitochondrial membrane.
Identifier: GO:0015226
Synonyms: vitamin Bt transporter activity
Parent terms: is a quaternary ammonium group transmembrane transporter activity; is a modified amino acid transmembrane transporter activity
Aspect: molecular function
Evidence codes: IDA direct assay

Genes annotated directly (1):
- ANIA_05356 (carnitine:acyl carnitine antiporter): enables, IDA PMID:12892634
